Organism: Homo sapiens
Source: DGIdb

Targets (6):
- CYP2C19 (cytochrome P450 family 2 subfamily C member 19): DTC
- HTR1A (5-hydroxytryptamine receptor 1A): TTD
- CYP2C9 (cytochrome P450 family 2 subfamily C member 9): DTC
- ADRA1D (adrenoceptor alpha 1D): TTD
- TSHR (thyroid stimulating hormone receptor): DTC
- EHMT2 (euchromatic histone lysine methyltransferase 2): DTC

Compound: URAPIDIL
